Phenotype: normal homologous chromosome pairing at cis-acting homologous chromosome pairing region on chromosome 2
Species: Schizosaccharomyces pombe
Database: PomBase single-locus phenotype annotations
Description: A cellular process phenotype in which homologous chromosome pairing during meiosis (synapsis) is normal (i.e. indistinguishable from wild type) at a cis-acting homologous chromosome pairing region on chromosome 2.
Identifier: FYPO:0007353
Synonyms: normal homologous chromosome pairing at meiosis at cis-acting homologous chromosome pairing region on chromosome 2; normal synapsis at cis-acting homologous chromosome pairing region on chromosome 2
Parent terms: is a normal homologous chromosome pairing at cis-acting homologous chromosome pairing region

Genes whose perturbation gives this phenotype (3):
- nab3 (poly(A)-binding protein Nab3): nab3delta (deletion, microscopy) PMID:31811152
- rmn1 (MTREC (exosome adaptor) complex RNA-binding subunit Rmn1): rmn1delta (deletion, microscopy) PMID:31811152
- rcd1 (CCR4-NOT complex subunit Rcd1): rcd1delta (deletion, microscopy) PMID:31811152
